Organism: Homo sapiens
Source: Rat Genome Database disease ontology annotations
Evidence codes: EXP inferred from experiment; IAGP association of genotype and phenotype; IDA direct assay; IEP expression pattern; IGI genetic interaction; ISO sequence orthology

Genes annotated directly (68):
- ABAT (4-aminobutyrate aminotransferase): ISO PMID:10900239
- ABCB1 (ATP binding cassette subfamily B member 1): treatment, IAGP PMID:29173032
- ACHE (acetylcholinesterase (Yt blood group)): IDA PMID:31129131
- ADIPOQ (adiponectin, C1Q and collagen domain containing): EXP from CTD PMID:15717844
- ADRA1A (adrenoceptor alpha 1A): susceptibility, IAGP PMID:33577997
- AKT1 (AKT serine/threonine kinase 1): ameliorates, ISO PMID:33619816
- ALDH2 (aldehyde dehydrogenase 2 family member): susceptibility, IAGP PMID:21723677
- ANKK1 (ankyrin repeat and kinase domain containing 1): IAGP PMID:29550268 | onset, IAGP PMID:28854834 | susceptibility, IAGP PMID:23303482; IAGP PMID:23840506
- AP2M1 (adaptor related protein complex 2 subunit mu 1): ISO PMID:19160503
- ARRB2 (arrestin beta 2): IAGP PMID:33783060 | treatment, IAGP PMID:29173032
- ATP2B1 (ATPase plasma membrane Ca2+ transporting 1): ISO PMID:19160503
- BCHE (butyrylcholinesterase): IEP PMID:30707402
- BDNF (brain derived neurotrophic factor): EXP from CTD PMID:17715210; IEP PMID:17715210
- CHRM2 (cholinergic receptor muscarinic 2): IAGP PMID:19500151
- CNR1 (cannabinoid receptor 1): treatment, IAGP PMID:32481444
- COMT (catechol-O-methyltransferase): IAGP PMID:33577997 | onset, IAGP PMID:21857968; IAGP PMID:23155402 | severity, IAGP PMID:33544778 | susceptibility, IAGP PMID:12476424; IAGP PMID:20728009
- CREB1 (cAMP responsive element binding protein 1): IAGP PMID:24704376 | treatment, ISO PMID:21362452; ISO PMID:23062870
- CRH (corticotropin releasing hormone): ISO PMID:26655889
- CRHBP (corticotropin releasing hormone binding protein): disease progression, IAGP PMID:29465008; IGI PMID:29465008
- CRHR1 (corticotropin releasing hormone receptor 1): ISO PMID:26655889
- CTNNB1 (catenin beta 1): ISO PMID:19160503
- CYP2B6 (cytochrome P450 family 2 subfamily B member 6): treatment, IAGP PMID:21790905; IAGP PMID:32481444
- CYP2C19 (cytochrome P450 family 2 subfamily C member 19): treatment, IAGP PMID:24016178; IAGP PMID:24956251
- DRD1 (dopamine receptor D1): ISO PMID:28598964
- DRD2 (dopamine receptor D2): EXP from CTD PMID:11751029; ISO PMID:28598964 | onset, IAGP PMID:28854834 | susceptibility, IAGP PMID:23840506
- DRD3 (dopamine receptor D3): ISO PMID:28598964
- DRD4 (dopamine receptor D4): onset, IAGP PMID:34864042 | susceptibility, IAGP PMID:18991844; IAGP PMID:23840506
- FAS (Fas cell surface death receptor): ISO PMID:14530904
- FKBP5 (FKBP prolyl isomerase 5): susceptibility, IAGP PMID:24845178
- FOSB (FosB proto-oncogene, AP-1 transcription factor subunit): ameliorates, ISO PMID:21362452; ISO PMID:23062870 | treatment, ISO PMID:17165513
- GABBR1 (gamma-aminobutyric acid type B receptor subunit 1): susceptibility, IAGP PMID:26727527
- GABRA2 (gamma-aminobutyric acid type A receptor subunit alpha2): EXP from CTD PMID:19833324
- GABRB3 (gamma-aminobutyric acid type A receptor subunit beta3): susceptibility, IAGP PMID:19500151; IAGP PMID:25025424
- GABRG2 (gamma-aminobutyric acid type A receptor subunit gamma2): IAGP PMID:17440936
- GAD1 (glutamate decarboxylase 1): susceptibility, IAGP PMID:19500151; IAGP PMID:22564729 | treatment, IAGP PMID:31866536
- GAD2 (glutamate decarboxylase 2): susceptibility, IAGP PMID:19500151
- GDNF (glial cell derived neurotrophic factor): IAGP PMID:24022000
- GRIA1 (glutamate ionotropic receptor AMPA type subunit 1): IEP PMID:27863698 | treatment, ISO PMID:19940171
- GRIA2 (glutamate ionotropic receptor AMPA type subunit 2): ISO PMID:19160503; ISO PMID:29134962
- GRIA3 (glutamate ionotropic receptor AMPA type subunit 3): ISO PMID:19160503
- GRIN2A (glutamate ionotropic receptor NMDA type subunit 2A): susceptibility, IAGP PMID:23940648; IAGP PMID:25366762
- GRIN2B (glutamate ionotropic receptor NMDA type subunit 2B): ISO PMID:19160503
- GRM2 (glutamate metabotropic receptor 2): ISO PMID:30283001
- GRM5 (glutamate metabotropic receptor 5): ameliorates, ISO PMID:25399651
- HCRT (hypocretin neuropeptide precursor): treatment, IDA PMID:35984180
- HTR3A (5-hydroxytryptamine receptor 3A): IAGP PMID:19500151; IAGP PMID:26227246
- IL6 (interleukin 6): treatment, ISO PMID:37112606
- KCNJ6 (potassium inwardly rectifying channel subfamily J member 6): IAGP PMID:20220551
- LEP (leptin): EXP from CTD PMID:15717844
- NGF (nerve growth factor): EXP from CTD PMID:17715210; IEP PMID:17715210 | treatment, IAGP PMID:21358750
- NPY1R (neuropeptide Y receptor Y1): IAGP PMID:24845178 | disease progression, IGI PMID:29465008
- NPY5R (neuropeptide Y receptor Y5): disease progression, IGI PMID:29465008
- NR3C1 (nuclear receptor subfamily 3 group C member 1): disease progression, IGI PMID:29465008
- NTRK2 (neurotrophic receptor tyrosine kinase 2): treatment, IAGP PMID:23651024
- OPRD1 (opioid receptor delta 1): IAGP PMID:22500942; IAGP PMID:30171993; IAGP PMID:34031368 | onset, IAGP PMID:28692418 | treatment, IAGP PMID:29173032; IAGP PMID:31907389
- OPRK1 (opioid receptor kappa 1): ISO PMID:24725195 | treatment, IAGP PMID:31940240; ISO PMID:24305833
- OPRL1 (opioid related nociceptin receptor 1): ameliorates, ISO PMID:27562376 | treatment, IAGP PMID:32481444
- OPRM1 (opioid receptor mu 1): EXP from CTD PMID:20201854; IAGP PMID:28976288; IAGP PMID:32189578; 1 more | severity, IAGP PMID:17157823 | susceptibility, IAGP PMID:28692418
- PDYN (prodynorphin): IAGP PMID:21382455; IEP PMID:24231353 | onset, IAGP PMID:30936032; IAGP PMID:35271823 | susceptibility, IAGP PMID:29911117; IAGP PMID:30138645
- PENK (proenkephalin): ISO PMID:22683090
- POMC (proopiomelanocortin): EXP from CTD PMID:18201294; ISO PMID:23771528 | treatment, ISO PMID:6316060
- RETN (resistin): EXP from CTD PMID:15717844
- SLC6A3 (solute carrier family 6 member 3): ISO PMID:28598964
- TH (tyrosine hydroxylase): onset, IAGP PMID:32736537
- TNF (tumor necrosis factor): treatment, ISO PMID:37112606
- TPH1 (tryptophan hydroxylase 1): IGI PMID:18181017
- TPH2 (tryptophan hydroxylase 2): IAGP PMID:18181017; IGI PMID:18181017 | treatment, IAGP PMID:32481444
- TTC12 (tetratricopeptide repeat domain 12): susceptibility, IAGP PMID:23303482

Shown not to apply (2):
- OPRM1 : no association, IAGP PMID:11424981
- PDYN : no association, IAGP PMID:29911117

Disease: heroin dependence
An opiate dependence that involves the continued use of heroin despite problems related to use of the substance.
Identifier: DOID:9976
Synonyms: heroin abuse; heroin addiction
Parent terms: is a opiate dependence
